GO term: lateral motor column neuron differentiation
Species: Rattus norvegicus
Database: Gene Ontology annotations
Description: The process in which differentiating motor neurons in the neural tube acquire the specialized structural and/or functional features of lateral motor column neurons. Lateral motor column neurons are generated only on limb levels and send axons into the limb mesenchyme. Differentiation includes the processes involved in commitment of a cell to a specific fate.
Identifier: GO:0021525
Parent terms: is a spinal cord motor neuron differentiation; part of somatic motor neuron differentiation
Aspect: biological process
Evidence codes: ISO sequence orthology

Genes annotated directly (3):
- Akt1 (AKT serine/threonine kinase 1): acts upstream of or within, ISO
- Arhgap36 (Rho GTPase activating protein 36): acts upstream of or within, ISO
- Shh (sonic hedgehog signaling molecule): acts upstream of or within, ISO
